Organism: Homo sapiens
Source: Enrichr library Rare Diseases AutoRIF ARCHS4 Predictions
Set type: genes associated with a disease
Resource: https://amp.pharm.mssm.edu/geneshot/

Genes (200):
LDLRAD1, MED25, DNAI2, DTHD1, AKT1S1, LRRC61, VWA3B, KLHL38, ARSH, ADSS1, MYOZ1, HOXB3, SPATA31D4, TNNI2, PLEKHS1, TUBA4B, PAX9, KRT15, DUOXA1, UBXN10, CERS3, HMX1, PGLYRP3, CFAP100, LRRC46,
TSPAN1, DNAH12, TICAM1, CASQ1, SPSB1, DNAH5, COQ8A, CFAP157, GRN, KIF13B, MRPS12, PKP1, DNAH3, DUOX1, AC007875.2, SRCAP, ANXA11, CFB, ANXA1, GYS1, TMOD4, HOXA4, STEAP3, H1-10, LRRC71,
BSPRY, ZNF710, DNAJA4, CASZ1, TXLNB, NHLRC4, COL6A6, ZNF503, MUC4, HOXA10, DTX2, HSPBP1, FOXC1, DYRK1B, MAN2B1, MAFB, MARCHF10, ECT2L, C10orf71, ST6GALNAC2, HOXC10, CELSR1, MRTFA, CCDC33, STAC3,
RYR1, NRARP, SGCA, CNGA4, HOXA5, C11orf16, SPATA18, AQP3, SPAG6, PYGM, CTDNEP1, ZNF768, WFDC2, RSPH1, HOXD9, CFAP45, RAB5C, CFAP43, CSTA, FBP2, TRIP10, CXCL17, CACNG6, C1orf87, CYP4B1,
CDHR3, CCDC17, EMILIN2, ZMYND15, ADCK2, HOXD13, DDX54, LYPD3, SCN4A, TNNC2, ASB10, CYP2F1, YBX3, WDTC1, ZBED10P, CIMIP1, SYPL2, CDSN, CCDC190, AMPD1, ZNF703, FBRS, MYBPC2, SNTN, LOC102723475,
RRAD, S100A11, KLF5, GAS2L2, DNAAF3, PITX1, CD47, RPL3L, CALML3, TMEM250, SCPEP1, DNAH9, CR392000.1, FHAD1, CIBAR2, TMEM52, WDR38, ZNF865, MLXIP, HOXC4, CREG1, FYCO1, CCDC187, TP73, CACNA1S,
GCM2, CHCHD10, LGALS9, TRIM29, TPPP3, MEOX2, PIM3, CBY2, PTH, SMTNL1, ALDH3B1, CHGA, STING1, CLXN, RPL27, HOXD11, CDKN2A, IPMK, SLN, FHL3, CD164L2, SF3A2, FBXW5, HOXA9, SAXO2,
KCNJ16, DCDC2B, CFAP65, RP11-467J12.4, EHBP1L1, LRRC23, ZNF750, TNNT3, CROCC2, CROCC, MAZ, ANKRD23, FAM216B, RXRA, CCDC78, MYOT, ATP2A1, AC006509.7, HOXD10, FOXJ1, UNC93B1, MYLK2, ABCA13, TOM1, NKX2-4

Set: T-cell immunodeficiency congenital alopecia and nail dystrophy
